Gene set: deoxyribonuclease activity (GO:0004536)
Species: Caenorhabditis elegans
Database: WormEnrichr library GO Molecular Function AutoRIF Predicted zscore
Set type: genes predicted for the term from their co-expression with genes already linked to it

Genes (200):
mex-1, F42A9.8, ced-9, C50E3.12, F41G3.6, Y119C1A.1, ztf-1, C08F8.3, zif-1, wdr-4, F39B2.5, mes-4, C06A5.8, F52C6.2, H04D03.2, pcn-1, gon-4, C16C8.12, aly-2, set-14, D1007.8, F26A1.1, W03C9.2, bath-30, tdpt-1,
sun-1, C48B4.7, pos-1, tbp-1, usip-1, F54D10.7, drsh-1, asfl-1, haps-1, pid-3, rcor-1, fbxc-47, trcs-1, meg-2, K03B4.2, F48A11.4, plk-1, cmt-1, memi-3, F26G5.1, ima-2, eelo-1, C16C8.16, usp-46, C27D8.4,
vrk-1, cyn-10, mcm-4, rpb-3, gras-1, orc-1, pig-1, fem-3, swah-1, F14D7.2, suds-3, wee-1.3, pold-1, nos-1, C50E3.5, ubxn-6, act-2, tsp-12, har-2, gpd-1, spr-2, rde-4, Y106G6H.6, dscc-1, egg-3,
W06B4.1, F40G12.11, meg-1, F33G12.3, lin-54, dsb-2, R05G9.3, ifet-1, inx-22, C08H9.16, rpa-2, ssup-72, bub-3, C49F5.6, mei-1, bath-42, cyb-2.2, ari-1.4, cku-70, wdr-5.3, icp-1, spn-4, C43E11.12, oops-1, cyb-2.1,
atx-3, marc-3, sgo-1, C16A3.2, mcm-10, T19H12.2, F07H5.10, mex-5, gln-6, mrg-1, gtf-2H3, mre-11, F14H3.5, F52B5.2, rpap-2, rfc-3, mbtr-1, nefr-1, sip-1, F23D12.2, C17G10.1, Y95D11A.3, C50F2.2, pgap-1, eri-1,
slx-1, tbx-36, C17E7.9, dhs-1, bath-15, T22D1.5, fbxa-170, mip-2, H31G24.3, Y37E11AL.3, snpc-1.2, chk-1, hop-1, Y59A8B.12, cdk-1, T24D1.2, mex-6, nasp-2, prp-18, Y24F12A.1, R04D3.3, W06D11.1, dut-1, gyg-2, K09E3.7,
C13G5.2, psf-3, puf-7, phf-30, klc-1, ess-2, fsn-1, tcab-1, psf-1, fem-2, F56C9.6, ced-2, memi-1, B0432.8, F14H3.4, era-1, C50B6.3, F55H2.7, Y52E8A.2, pie-1, bath-2, meg-4, mcm-3, Y43E12A.3, glp-1,
F18A1.7, orc-4, wago-1, eco-1, tim-1, ska-1, egc-2, T26A5.6, T05F1.4, gfl-1, skr-17, picc-1, nemp-1, rad-51, gld-3, T12G3.6, memi-2, scc-1, fbxa-206, cpb-3, samp-1, air-1, Y54G2A.12, puf-6, mdt-8
